Organism: Mus musculus
Source: Gene Ontology annotations
Aspect: biological process
Evidence codes: IMP mutant phenotype; ISO sequence orthology

Genes annotated directly (3):
- Abi3bp (ABI family member 3 binding protein): involved in, IMP PMID:25296984
- Ager (advanced glycosylation end product-specific receptor): acts upstream of or within, IMP (occurs in lung) PMID:18245812
- Pparg (peroxisome proliferator activated receptor gamma): acts upstream of or within, ISO

GO term: negative regulation of connective tissue replacement involved in inflammatory response wound healing
Any process that stops, prevents or reduces the frequency, rate or extent of wound healing connective tissue replacement, which may be replaced with fibrotic material, that occurs as part of an inflammatory response.
Identifier: GO:1904597
Synonyms: down regulation of connective tissue replacement involved in inflammatory response wound healing; down-regulation of connective tissue replacement involved in inflammatory response wound healing; downregulation of connective tissue replacement involved in inflammatory response wound healing
Parent terms: is a negative regulation of connective tissue replacement
Regulates: negatively regulates connective tissue replacement involved in inflammatory response wound healing
